Organism: Rattus norvegicus
Source: Rat Genome Database disease ontology annotations
Evidence codes: ISO sequence orthology

Genes annotated directly (4):
- Atm (ATM serine/threonine kinase): ISO from ClinVar PMID:25741868
- Col4a4 (collagen type IV alpha 4 chain): ISO from ClinVar PMID:12028435
- Msh6 (mutS homolog 6): ISO from ClinVar PMID:21056691
- Pmf1 (polyamine-modulated factor 1): disease progression, ISO PMID:22682992

Further genes annotated to more specific terms (7):
Ca2, Kdm6a, Actl7a, Pten, Birc5, Birc7, Fgfr3

Disease: bladder carcinoma
A urinary bladder cancer that has material basis in abnormally proliferating cells derives from epithelial cells.
Identifier: DOID:4007
Synonyms: carcinoma of bladder; carcinoma of urinary bladder; urinary bladder carcinoma
Parent terms: is a urinary bladder cancer; is a carcinoma
Child terms with annotated genes: bladder squamous cell carcinoma (1); bladder urothelial carcinoma (6)
